# ZC3H15

Organism: Homo sapiens
Source: Harmonizome dataset Pathway Commons Protein-Protein Interactions
Set type: interacting protein
Association: protein-protein associations from low-throughput or high-throughput protein-protein interaction data
Measurement: association by data aggregation

zinc finger CCCH-type containing 15.  (NCBI Entrez Gene Database, 55854)

Genes (899):
A1CF, ABCF1, ABT1, ACACA, ACADVL, ACBD5, ACLY, ACOT9, ACP1, ACSL3, ACSL5, ACTB, ADAP1, ADD1, ADD3, AGBL1, AGPS, AHNAK, AIFM1, AIMP1, AIMP2, AIP, AKAP1, AKAP8, AKT1,
ALDH1B1, ALKBH2, ALKBH5, ALYREF, ANXA2, AP1B1, AP2A1, AP2B1, AP3S1, APEX1, API5, APTX, ARCN1, ARF3, ARF4, ARF5, ARF6, ARHGAP1, ARHGAP8, ARID3A, ARID3B, ARL1, ARRB1, ASCC3, ASF1A,
ASF1B, ASPH, ATAD3A, ATAD3C, ATF2, ATIC, ATP1A1, ATP5F1C, ATP5F1D, ATP5PB, ATP5PD, ATP5PO, AUH, B3GAT3, BCAS2, BCLAF1, BUD23, BUD31, BYSL, BZW1, BZW2, C19orf53, C1QBP, C8orf33, CALD1,
CAMSAP3, CAPRIN1, CAPZA1, CAPZB, CAVIN1, CAVIN3, CCAR1, CCDC124, CCDC59, CCDC86, CCDC88C, CCT2, CCT3, CCT4, CCT5, CCT6A, CCT7, CCT8, CD9, CDC42, CDC5L, CDH1, CDK1, CDK2AP1, CELF1,
CFL1, CHCHD1, CHD3, CHLSN, CHMP2A, CHMP4B, CIRBP, CKAP4, CKAP5, CLIC1, CLPB, CLTC, CMAS, CNBP, CNN2, CNOT9, CNP, COBLL1, COL17A1, COLGALT1, COPA, COPB1, COPB2, COXFA4, CPSF1,
CPSF2, CPSF6, CPSF7, CPT1A, CRYBG1, CSDE1, CSE1L, CSNK2A1, CSNK2B, CSTF2, CSTF3, CTNNB1, CTNND1, CUL3, CWF19L1, CYFIP1, CYTH1, CYTH2, CYTH3, DAP3, DARS1, DARS2, DAZAP1, DBR1, DDB1,
DDB2, DDOST, DDRGK1, DDX1, DDX17, DDX18, DDX21, DDX23, DDX27, DDX39B, DDX3X, DDX3Y, DDX42, DDX46, DDX47, DDX5, DDX50, DDX54, DDX55, DDX56, DDX6, DECR1, DHRS2, DHX15, DHX16,
DHX38, DHX9, DIAPH1, DIS3, DIS3L2, DKC1, DNAH1, DNAJC9, DNM2, DPY30, DRG1, DSTN, DTYMK, DUS3L, DUSP23, DYNC1H1, DYNC1I2, DYNC1LI2, ECPAS, EEF1B2, EEF1D, EEF1E1, EEF1G, EFTUD2, EHD1,
EHD4, EHHADH, EIF2S1, EIF2S2, EIF2S3, EIF3A, EIF3B, EIF3C, EIF3D, EIF3E, EIF3F, EIF3G, EIF3H, EIF3I, EIF3K, EIF3L, EIF3M, EIF4A1, EIF4B, EIF4E, EIF4G1, EIF4H, EIF5B, ELAVL1, EMG1,
EML4, EPB41L1, EPB41L2, EPCAM, EPRS1, ERAP1, ERH, ERI1, ESF1, ESYT1, ETHE1, EWSR1, EXOSC4, EXOSC5, EXOSC6, EXOSC7, EXOSC9, FAM120A, FANCI, FAR1, FAR2, FARP1, FASN, FASTKD2, FBL,
FDFT1, FEN1, FGFBP1, FHOD1, FIP1L1, FMR1, FN1, FNTA, FOXK1, FUBP1, FUBP3, FUS, FXR1, G3BP1, G3BP2, G6PD, GAPDH, GAR1, GCN1, GEMIN5, GNL3, GNPAT, GPKOW, GRB7, GRSF1,
GRWD1, GTF2B, GTF2E1, GTF2E2, GTF2I, GTF3C1, GTPBP1, GTPBP10, GTPBP4, GUF1, GVINP1, H1-0, H1-1, H1-10, H1-2, H1-3, H1-4, H1-5, H3-3A, H4C6, HACD3, HADHA, HADHB, HARS1, HARS2,
HDLBP, HEXIM1, HEXIM2, HKDC1, HLA-A, HLA-B, HLA-H, HMGA1, HMGA2, HMGB1, HMGB2, HMGB3, HNF4A, HNRNPA0, HNRNPA1, HNRNPA2B1, HNRNPA3, HNRNPAB, HNRNPC, HNRNPD, HNRNPDL, HNRNPF, HNRNPH1, HNRNPH3, HNRNPK,
HNRNPL, HNRNPLL, HNRNPM, HNRNPR, HNRNPU, HNRNPUL2, HP1BP3, HS2ST1, HSD17B4, HSDL2, HSPA1B, HSPA8, HSPA9, HTATSF1, IARS1, IFI16, IGF2BP1, IGF2BP2, IGF2BP3, IK, IKBKE, ILF2, ILF3, IMP3, IMPDH2,
INTS3, IQGAP1, ISG15, ITGA6, ITGB1, ITGB4, KARS1, KCTD12, KHDRBS1, KHSRP, KIF2A, KIF5B, KIFC1, KPNA2, KPNB1, KRAS, LAD1, LARP1, LARP1B, LARP4, LARP4B, LARS1, LBR, LDHA, LDHB,
LGALS3, LGALS4, LIG3, LIN28B, LIN7C, LLGL2, LONP1, LRPPRC, LRRC47, LRRC59, LSG1, LSM1, LSM14A, LSM14B, LSM2, LSM3, LSM6, LSM7, LUC7L, LUC7L2, LUC7L3, LYZ, MAP4, MAP4K4, MAPK1,
MARCKS, MARCKSL1, MARK2, MARS1, MATR3, MCM3, MCM5, ME2, MED1, METTL1, METTL17, MGME1, MICU1, MOGS, MORF4L2, MPG, MPHOSPH10, MPO, MRM1, MRPL11, MRPL12, MRPL40, MRPL48, MRPL9, MRPS11,
MRPS12, MRPS14, MRPS16, MRPS18B, MRPS18C, MRPS2, MRPS23, MRPS27, MRPS28, MRPS31, MRPS34, MRPS35, MRPS7, MRPS9, MSH2, MSH3, MSH6, MSI2, MTDH, MTFMT, MTHFD1, MTREX, MX1, MYBBP1A, MYH14,
MYH9, MYO18A, MYO1E, NAA15, NAA38, NACA, NARS1, NARS2, NAT10, NCAPD3, NELFA, NELFB, NELFCD, NELFE, NFATC2IP, NIPSNAP1, NIPSNAP2, NME1, NME2, NMT1, NOA1, NOB1, NOC3L, NOC4L, NOLC1,
NONO, NOP14, NOP16, NOP53, NOP56, NOP9, NPEPPS, NPLOC4, NPM1, NRF1, NSDHL, NSF, NSUN2, NTPCR, NUCLEOLIN, NUDT21, NUDT4, NUSAP1, NXF1, P4HB, PABPC1, PABPC4, PABPN1, PARP1, PATL1,
PATZ1, PBXIP1, PCBP1, PCBP2, PDF, PDS5A, PDZD8, PECR, PEG10, PEG3, PES1, PFKL, PFKP, PGAM1, PGD, PHB1, PHF5A, PHGDH, PHKA1, PHKA2, PHKG2, PHLDB1, PIGS, PIP4K2A, PITPNB,
PKM, PKN2, PKP3, PLEC, PLEK2, PLK1, PLLP, PLOD1, PLRG1, PLS1, PNKP, PNO1, PNPLA6, POLB, POLD1, POLD3, POLDIP3, POLG, POLR1A, POLR1C, POLR1G, POLR2A, POLR2B, POLR2C, POLR2E,
POLR2H, POLR2I, POLR3A, POLR3B, POLR3C, POLR3D, POLR3E, POLR3F, POLRMT, POP1, POP4, POP5, POTEE, PPIL4, PPIP5K1, PPIP5K2, PPP1CA, PPP1R10, PRKCI, PRKDC, PRKN, PRMT1, PRP4K, PRPF19, PRPF3,
PRPF31, PRPF4, PRPF6, PRPF8, PRRC2A, PRRC2C, PSIP1, PSPC1, PTBP1, PTCD3, PTGES2, PTPN9, PTRH2, PUF60, PUS1, PUS7, PYCR3, QARS, RAB11A, RAB6A, RABL6, RAC2, RALA, RALB, RAMAC,
RAN, RANBP1, RANBP2, RARS1, RARS2, RBBP4, RBM10, RBM12, RBM14, RBM15, RBM17, RBM19, RBM26, RBM27, RBM3, RBM39, RBM42, RBMX, RCC1, RECQL, REPS1, RFC1, RFC2, RFC3, RFC4,
RFC5, RHEB, RNASEH1, RNF2, RNMT, RPA1, RPL10, RPL15, RPL17, RPL18, RPL19, RPL21, RPL22, RPL23, RPL23A, RPL24, RPL26, RPL26L1, RPL27, RPL27A, RPL3, RPL31, RPL32, RPL35, RPL36A,
RPL37, RPL38, RPL4, RPL5, RPL6, RPL7, RPL7A, RPL8, RPLP1, RPLP2, RPN1, RPN2, RPP30, RPP38, RPS10, RPS11, RPS12, RPS13, RPS14, RPS15, RPS15A, RPS17, RPS18, RPS2, RPS21,
RPS23, RPS24, RPS25, RPS26, RPS27, RPS28, RPS29, RPS3, RPS3A, RPS4X, RPS4Y1, RPS4Y2, RPS6, RPS7, RPS8, RPS9, RPSA, RRAS, RRP12, RRS1, RSL1D1, RTCA, RTCB, RTRAF, RUVBL1,
RXRB, S100A10, SAFB2, SAR1A, SARNP, SART1, SCAF4, SCCPDH, SCO2, SCP2, SDAD1, SEC22B, SEC31B, SEPTIN11, SEPTIN2, SEPTIN7, SEPTIN9, SERBP1, SF3A1, SF3A2, SF3A3, SF3B1, SF3B2, SF3B3, SF3B4,
SF3B5, SFPQ, SFXN1, SGPL1, SHMT2, SLC1A3, SLC25A1, SLC25A24, SLC25A3, SLC25A5, SLC3A2, SLIRP, SLTM, SMARCA5, SMARCAL1, SMARCC1, SMU1, SMURF2, SNAPIN, SND1, SNRNP200, SNRNP70, SNRPA, SNRPA1, SNRPB2,
SNRPC, SNRPD1, SNRPD2, SNRPD3, SNRPE, SNU13, SNX5, SOX15, SPATS2L, SPTAN1, SPTBN1, SQOR, SREK1, SRP14, SRP54, SRP72, SRP9, SRPK1, SRPRA, SRPRB, SRRT, SRSF1, SRSF11, SRSF2, SRSF3,
SRSF4, SRSF5, SRSF6, SRSF7, SRSF9, SSB, SSBP1, SSRP1, STARD10, STAU1, STRAP, STUB1, STXBP5, SUB1, SUPT5H, SUPV3L1, SYNCRIP, SYNE1, TAF15, TAGLN2, TARDBP, TARS2, TBC1D4, TBL2, TCP1,
TECR, TFAM, TFB2M, TFPI, TFRC, THAP11, THBS1, THOC1, THOC2, THOC3, THOC5, THOC6, THOC7, THRAP3, THUMPD1, TIA1, TIAL1, TJP1, TJP2, TLN1, TMEM109, TMEM214, TMEM33, TMOD2, TMOD3,
TNNT1, TNPO1, TOE1, TOP1, TOX4, TP53, TPD52, TPD52L2, TPM3, TRA2B, TRAF2, TRIM25, TRIM28, TRIM29, TRMT112, TRMT2A, TRMT6, TRMT61A, TSLIG2, TSLIG3A, TSLIG3B, TSN, TSPAN8, TSR1, TSSK2,
TTC39B, TUBA1C, TUBA4A, TUBB, TUFM, U2AF1, U2AF2, U2SURP, UBA52, UBAP2L, UBC, UBE2N, UCK2, UFL1, UHRF1, USP10, USP39, USP7, UTP14A, UTP3, UTRN, VARS2, VDAC2, VPS51, VSNL1,
VTA1, WASF1, XPO1, XPO7, XRCC1, XRCC5, XRCC6, XRN2, YARS2, YME1L1, YTHDF1, YTHDF2, YTHDF3, YWHAQ, ZC2HC1A, ZC3H11A, ZC3H4, ZC3HAV1, ZCCHC3, ZCCHC8, ZFP91, ZFR, ZNF787, ZRANB2

Link: http://www.ncbi.nlm.nih.gov/gene/55854
